Transcription factor: POU3F2 (POU class 3 homeobox 2)
Species: Homo sapiens
Database: ChEA3 tissue library, other lower GI
Content: genes co-expressed with the factor in samples of this tissue

Co-expressed genes (300):
LVRN, ATP13A3, PCDH20, ADAMTS5, ST3GAL5, IFI44L, COL4A4, CAB39L, GAS1, CNR1, MTCO2P33, MTATP6P15, E2F3P1, OMD, HERC5, CLIP4, SLFN14, SAMD9, SP8, CRIM1, LRRC15, RGCC, HSPA13, FERMT2, FCGR3B,
CHRDL1, LUM, ABI3BP, GREB1L, HSD11B1, EPYC, RHOQ, IFI44, STON1, IL33R, ACER2, MTCO2P17, PRLR, FAM89A, FEZF2, IGFBP1, PPP3R1, FGF2, RBMS1, NTN4, HSPE1P18, ZBTB21, TMEM170B, IGFBP3, XAGE2,
MATN3, JMY, TAFA4, SEL1L, GTF2A1, SKOR2, CYP7B1, CSHL1, FGF8, ZFHX3, PRL, UBE2D1, MOSPD2, ZXDB, SGPP1, PSG3, PRG2, TMEM263, RIMOC1, CHSY1, TMX3, MBTPS2, FIG4, COL6A4P1, MTND6P5,
TIMP3, UBASH3B, RAB18, CLIC4, MSR1, SAR1A, IPO8P1, NAP1L3, VGLL3, RP11-598P20.3, PZP, ZNF449, PSG8, EEA1, FCGR2C, DNAJC25-GNG10, UHMK1, ERVV-2, PLAA, LYPD6, ATP6AP2, EIF2AK2, RAB12, KERA, KRT16P6,
SAMD9L, CXCR2, GOLT1B, VPS26A, NCK1, MDFIC, ZBTB33, CTC-260E6.9, ISM2, PIGK, RAP1B, SOAT1, AC026369.1, GALNT15, RRM2B, RP11-512F24.1, CSH1, PPP1CB, RP11-297K7.1, IFIT5, BMI1, BPNT2, TMED10, ADAM10, RAB5A,
QKI, PCNP, CTC-339O9.2, ELOVL4, RP11-562I5.1, PAPPA2, VN1R20P, NPAP1P4, RAD23B, BBS10, SAXO6, CRLF1, GXYLT1, RNF11, ZBTB6, CAPZA1, USP14, SLC22A15, RP11-210N13.1, ZNF770, SARAF, CBFB, OPN1SW, AGPS-DT, HOMER1,
RAB11FIP2, DIPK1A, MTND4P22, PTPN11, RP1-39G22.4, OSBPL11, TFB2M, UBLCP1, COPS2, NXT2, AZI2, MSTN, SETDB2, FBXL3, THEM7P, AK3P2, RUMY4, TRMT1L, CCER1, RP11-611L7.2, SPCS3, SERP1, YAP1, AZIN1, WNT1,
DNAJB5P1, SUCO, CCNJ, PURB, AP1S2, EOGT, PAPPA, CAMSAP2, LL0XNC01-73E8.1, IMPACT, SMIM17, OSGIN2, LMOD3, RP11-390G14.1, OTUD1, ACTR2, ZNF726, FAM199X, RP11-255H23.5, UBQLN1, SSR1, NDFIP1, OSTCP1, LLNLR-285B5.1, CTD-2623N2.3,
RSL24D1P8, RECQL, RRAGC, DESI2, TRUB1, TSLIG3B, TMED7, CERT1, SCOCP1, BMS1P16, CTD-2561J22.2, AIDA, LYSMD3, AC073415.2, PAX6, DKK1, SLC36A4, DCD, MBLAC2, RP11-562I5.2, OOSP1P2, ABCE1, ZFP69B, G3BP2, FOXD4L5,
ZNF878, MMGT1, ARL15, ZNF25, RAP2B, RGS18, MTATP6P26, BNIP3P38, VN1R81P, WDR26, MICU2, RB1, CLEC2D, FAM8A1, LANCL1, FMR1, RP3-468K18.6, LAMP2, MARCKS, FBXO11, NAP1L5, FRS2, CAPN14, DUTP6, ARL5AP3,
SPATA9, IGIP, TWSG1, VAMP7, ZFP69, GINM1, BNIP3P16, STYX, ERVFRD-3, RP11-478C6.6, RAB31, SLC22A16, ANKRD13C, IGSF10, RP11-736I10.2, ARL13A, C5orf15, SETP17, TMEFF1, TMX1, VAMP4, BNIP3P39, SCOC, C5orf22, USP44,
RP11-242D8.2, AC069282.6, SLAIN2, CPNE8, GNPDA2, RBM18, WWC2, HK2, BCAS2, DDX6, OSBPL8, SLC38A2, NME8, FKTN, KPNA3, FAM13B, TRPC1, TMEM123, GBE1, SNX25, MANEA, BMP6, GNAQ, ARMCX3, ZNF840P
